cytochrome c-heme linkage
Homo sapiens, Gene Ontology annotations

The linkage of cytochromes and other heme proteins to heme.

Identifier: GO:0018063
Synonyms: cytochrome c-haem linkage
Parent terms: is a protein-heme linkage; is a cytochrome complex assembly
Aspect: biological process
Evidence codes: IDA direct assay

Genes annotated directly (1):
- HCCS (holocytochrome c synthase): involved in, IDA PMID:23150584
